Organism: Homo sapiens
Source: GenCC gene-disease validity submissions

Genes (3):
- MT-ND3 (mitochondrially encoded NADH dehydrogenase 3): supportive (mitochondrial, Orphanet) PMID:19458970
- MT-ND4 (mitochondrially encoded NADH dehydrogenase 4): supportive (mitochondrial, Orphanet) PMID:8644732
- MT-ND6 (mitochondrially encoded NADH dehydrogenase 6): supportive (mitochondrial, Orphanet) PMID:8016139 PMID:8644732

Disease: Leber plus disease
Identifier: MONDO:0020478
